porphyrin-containing compound biosynthetic process
Rattus norvegicus, Gene Ontology annotations

The chemical reactions and pathways resulting in the formation of any member of a large group of derivatives or analogs of porphyrin. Porphyrin consists of a ring of four pyrrole nuclei linked each to the next at their alpha positions through a methine group.

Identifier: GO:0006779
Parent terms: is a porphyrin-containing compound metabolic process; is a tetrapyrrole biosynthetic process
Child terms with annotated genes: uroporphyrinogen III biosynthetic process (1); heme biosynthetic process (21)
Aspect: biological process
Evidence codes: IDA direct assay; IEA electronic annotation; ISO sequence orthology

Genes annotated directly (6):
- Abcb6 (ATP binding cassette subfamily B member 6): involved in, IEA; ISO
- Cpox (coproporphyrinogen oxidase): involved in, IDA PMID:3814086; IEA
- Hmbs (hydroxymethylbilane synthase): involved in, IDA PMID:11202056; IDA PMID:11786116; IDA PMID:1781034; IDA PMID:3179323; 8 more
- Ppox (protoporphyrinogen oxidase): involved in, IDA PMID:3663105; IEA; ISO
- Rsad1 (radical S-adenosyl methionine domain containing 1): involved in, IEA
- Urod (uroporphyrinogen decarboxylase): involved in, IDA PMID:12381387; IEA

Genes annotated directly: acts upstream of or within, ISO (7):
- Ank1 (ankyrin 1)
- Fech (ferrochelatase)
- Ireb2 (iron responsive element binding protein 2)
- Slc11a2 (solute carrier family 11 member 2)
- Spta1 (spectrin, alpha, erythrocytic 1)
- Sptb (spectrin, beta, erythrocytic)
- Uros (uroporphyrinogen III synthase)

Further genes annotated to more specific terms (14):
Abcb10, Abcg2, Alad, Alas1, Alas2, Atp5if1, Cox10, Cox15, Flvcr1, Fxn, Hnf1a, Pgrmc1, Tmem14c, Tmem14cl1
